GO term: response to vitamin
Species: Rattus norvegicus
Database: Gene Ontology annotations
Description: Any process that results in a change in state or activity of a cell or an organism (in terms of movement, secretion, enzyme production, gene expression, etc.) as a result of a vitamin stimulus.
Identifier: GO:0033273
Parent terms: is a response to nutrient
Child terms with annotated genes: response to vitamin B1 (3); response to vitamin K (8); response to vitamin A (44); response to vitamin E (29); response to vitamin B2 (1); response to vitamin D (64); response to vitamin B3 (13); response to cobalamin (7); response to L-ascorbic acid (16); response to vitamin B6 (4); response to folic acid (22); response to biotin (2); cellular response to vitamin (48)
Aspect: biological process
Evidence codes: IDA direct assay; IEP expression pattern

Genes annotated directly (6):
- Pemt (phosphatidylethanolamine N-methyltransferase): involved in, IDA PMID:7766014
- Nnt (nicotinamide nucleotide transhydrogenase): involved in, IEP PMID:25761734
- Alad (aminolevulinate dehydratase): involved in, IEP PMID:9559098
- Setdb1 (SET domain bifurcated histone lysine methyltransferase 1): involved in, IEP PMID:23413810
- Hmbs (hydroxymethylbilane synthase): involved in, IEP PMID:9559098
- Pdx1 (pancreatic and duodenal homeobox 1): involved in, IEP PMID:11833042

Further genes annotated to more specific terms (189):
Nrg1, Cyp24a1, Cbs, Gstt1, Insr, Eln, Cd36, Crym, Pth, Mir125b1, Cyp1a2, Mlxipl, Ada, Egfr, Cd4, Itgb1, Tyr, Tyms, Eef2, Bglap, Fes, Slc34a1, Lrat, Aldh1a2, Pim1,
Tspo, Rela, Cyp26a1, Slc22a4, Ascl1, Lep, Abca1, Stc2, Rxra, Sftpb, Nos1, Acp5, Il15, Eif2ak2, Cyp27b1, Sftpc, Muc4, Becn1, Sult2a1, Col1a1, Cxcl10, Fzd2, Cd40lg, Mdm2, Cd40,
Kdm6a, Vwf, Otc, Zfp354a, Cdkn2d, Pawr, Ogg1, Si, Orm1, Mgmt, Vim, Trem1, Adamts1, Srsf2, Pitx2, Mog, Ptgs2, Gstp1, Dnmt1, Hsd17b3, Casr, LOC134486712, Epo, Tshb, Fzd1,
Muc5ac, Map1b, Mmp9, Alpl, Gdap1, Cat, Gsn, Tp53, Il1a, Hamp, Bche, Gas6, Mmp1, Bdnf, Cd36l1, Cd44, Il1b, Cyp11a1, Igf1r, Kl, Prkcb, Tpcn2, Nos2, Gpx1, Rara,
Folr1, Gprin3, Hsd3b1, Sds, Slc8a2, Dnmt3b, Pdia3, Postn, Sfrp1, Arg2, Kynu, Bmp7, Fads1, Penk, Fgf23, Cyp26b1, Ppard, Cdon, Arg1, Ncoa3, Lrp2, Ccnd1, Phex, Ptn, Abcb1a,
Pla2g4a, Fabp1, Sftpa1, Slc30a4, Rbp1, F5, Ccne1, Scap, Ltbp1, Atp2b1, Itga2, Abcb1b, Vdr, Dnmt3a, Abcg2, Nrf1, Tgfb1, Bcl2, Brip1, Erbb4, Spp1, Sod2, Trim25, Tgfb2, Vegfa,
Sparc, Mthfr, Serpina7, Ccl2, Mef2c, Ltc4s, Ccl5, Gsr, mt-Cytb, Hp, Col2a1, Gata4, Fkbp1b, Angpt1, Mif, F7, Serpina3n, Stc1, Hspa9, Lrp6, Hmgcs1, Muc2, Scarb1, Erbb2, Cyp1a1,
Tnc, Lipa, Apoc3, Mir125b2, Hlcs, Timp3, Folr2, Nfkbiz, Pparg, Sirt1, Ager, Enpp1, Fzd7, Ggcx
